Organism: Xenopus tropicalis
Source: Gene Ontology annotations
Aspect: molecular function
Evidence codes: IBA biological aspect of ancestor; IEA electronic annotation

Genes annotated directly (2):
- tkt: enables, IEA; IBA
- tktl2 (transketolase-like 2): enables, IEA; IBA

GO term: transketolase activity
Catalysis of the reversible transfer of a 2-carbon ketol group (CH2OH-CO-) from a ketose phosphate donor to an aldose phosphate acceptor.
Identifier: GO:0004802
Parent terms: is a transketolase or transaldolase activity
